cleft lip
Xenopus laevis, Alliance of Genome Resources disease annotations

An orofacial cleft that is characterized by a congenital defect in the upper lip where the maxillary prominence fails to merge with the merged medial nasal prominences.

Identifier: DOID:9296
Synonyms: cheiloschisis; Cleft Lips; Cleft lip with or without cleft palate; complete unilateral cleft lip; Harelip; hare lip
Parent terms: is a orofacial cleft; is a Mouth Abnormalities; is a lip disease
Child terms with annotated genes: popliteal pterygium syndrome (6); Van der Woude syndrome (5); Rapp-Hodgkin syndrome (2); EEC syndrome (2); Peters plus syndrome (2); orofacial cleft 11 (2); ankyloblepharon-ectodermal defects-cleft lip/palate syndrome (2); uveal coloboma-cleft lip and palate-intellectual disability (2); cleft palate, cardiac defects, and intellectual disability (2); Larsen syndrome (1); BILATERAL CLEFT LIP (3)
Evidence codes: IEA electronic annotation

Associated genes (31):
- bmp4.L (bone morphogenetic protein 4 L homeolog): implicated via orthology, IEA based on BMP4 (Hsa)
- bmp4.S (bone morphogenetic protein 4 S homeolog): implicated via orthology, IEA based on BMP4 (Hsa)
- cdh1.L (cadherin 1, type 1 L homeolog): implicated via orthology, IEA based on CDH1 (Hsa)
- cdh1.S (cadherin 1, type 1 S homeolog): implicated via orthology, IEA based on CDH1 (Hsa)
- col21a1.L (collagen, type XXI, alpha 1 L homeolog): implicated via orthology, IEA based on COL21A1 (Hsa)
- col21a1.S (collagen, type XXI, alpha 1 S homeolog): implicated via orthology, IEA based on COL21A1 (Hsa)
- fgf1.L (fibroblast growth factor 1 L homeolog): implicated via orthology, IEA based on FGF1 (Hsa)
- fgf1.S (fibroblast growth factor 1 S homeolog): implicated via orthology, IEA based on FGF1 (Hsa)
- fgfr1.L (fibroblast growth factor receptor 1 L homeolog): implicated via orthology, IEA based on FGFR1 (Hsa)
- fgfr1.S (fibroblast growth factor receptor 1 S homeolog): implicated via orthology, IEA based on FGFR1 (Hsa)
- gdf6.L (growth differentiation factor 6 L homeolog): implicated via orthology, IEA based on GDF6 (Hsa)
- gdf6.S (growth differentiation factor 6 S homeolog): implicated via orthology, IEA based on GDF6 (Hsa)
- irf6.2.L (interferon regulatory factor 6, gene 2 L homeolog): implicated via orthology, IEA based on IRF6 (Hsa)
- irf6.2.S (interferon regulatory factor 6, gene 2 S homeolog): implicated via orthology, IEA based on IRF6 (Hsa)
- irf6.S (interferon regulatory factor 6 S homeolog): implicated via orthology, IEA based on IRF6 (Hsa)
- kif7.L (kinesin family member 7 L homeolog): implicated via orthology, IEA based on KIF7 (Hsa)
- msx1.L (msh homeobox 1 L homeolog): implicated via orthology, IEA based on MSX1 (Hsa)
- msx1.S (msh homeobox 1 S homeolog): implicated via orthology, IEA based on MSX1 (Hsa)
- mthfd1.L (methylenetetrahydrofolate dehydrogenase (NADP+ dependent) 1, methenyltetrahydrofolate cyclohydrolase, formyltetrahydrofolate synthetase L homeolog): implicated via orthology, IEA based on MTHFD1 (Hsa)
- mthfr.L (methylenetetrahydrofolate reductase (NAD(P)H) L homeolog): implicated via orthology, IEA based on MTHFR (Hsa)
- mthfr.S (methylenetetrahydrofolate reductase (NAD(P)H) S homeolog): implicated via orthology, IEA based on MTHFR (Hsa)
- nectin1.L (nectin cell adhesion molecule 1 L homeolog): implicated via orthology, IEA based on NECTIN1 (Hsa)
- nectin1.S (nectin cell adhesion molecule 1 S homeolog): implicated via orthology, IEA based on NECTIN1 (Hsa)
- nog.L (noggin L homeolog): implicated via orthology, IEA based on NOG (Hsa)
- nog.S (noggin S homeolog): implicated via orthology, IEA based on NOG (Hsa)
- pomt1.S (protein-O-mannosyltransferase 1 S homeolog): implicated via orthology, IEA based on POMT1 (Hsa)
- sdc2.L (syndecan 2 L homeolog): implicated via orthology, IEA based on SDC2 (Hsa)
- sdc2.S (syndecan 2 S homeolog): implicated via orthology, IEA based on SDC2 (Hsa)
- slc19a1.L (solute carrier family 19 (folate transporter), member 1 L homeolog): implicated via orthology, IEA based on SLC19A1 (Hsa)
- tox3.L (TOX high mobility group box family member 3 L homeolog): implicated via orthology, IEA based on TOX3 (Hsa)
- tox3.S (TOX high mobility group box family member 3 S homeolog): implicated via orthology, IEA based on TOX3 (Hsa)

Further genes annotated to more specific terms (15):
chuk.S ripk4.S meis2.S yap1.S b3glct.L b3glct.S grhl3.S ctnnd1.L meis2.L flnb.L ripk4.L grhl3.L tp63.S tp63.L yap1.L
